craniosynostosis and dental anomalies
Homo sapiens, GenCC gene-disease validity submissions

Identifier: MONDO:0013615

Genes (1):
- IL11RA (interleukin 11 receptor subunit alpha): moderate (autosomal recessive, Ambry Genetics); definitive (autosomal recessive, ClinGen) PMID:21741611 PMID:24498618; strong (autosomal recessive, Labcorp Genetics (formerly Invitae)) PMID:21741611 PMID:24498618; supportive (autosomal recessive, Orphanet) PMID:21741611; 2 more
